# PMC4498179-srep11671-s1.pdf-131-IRF6 IRF6

Organism: Homo sapiens
Source: Enrichr library Rummagene transcription factors
Set type: gene sets mined from supplementary tables of open-access papers
Resource: https://rummagene.com/

Genes (39):
- NETO1 (neuropilin and tolloid like 1)
- CKAP4 (cytoskeleton associated protein 4)
- BOLL (boule RNA binding protein)
- WDR62 (WD repeat domain 62)
- RASAL1 (RAS protein activator like 1)
- LGR4 (leucine rich repeat containing G protein-coupled receptor 4)
- HOXD10 (homeobox D10)
- FERMT1 (FERM domain containing kindlin 1)
- SUSD4 (sushi domain containing 4)
- NIPSNAP1 (nipsnap homolog 1)
- SLCO5A1 (solute carrier organic anion transporter family member 5A1)
- LRATD1 (LRAT domain containing 1)
- COA6 (cytochrome c oxidase assembly factor 6)
- SULT4A1 (sulfotransferase family 4A member 1)
- NECTIN4 (nectin cell adhesion molecule 4)
- SMS (spermine synthase)
- WNK2 (WNK lysine deficient protein kinase 2)
- CYCS (cytochrome c, somatic)
- GJB4 (gap junction protein beta 4)
- DTL (denticleless E3 ubiquitin protein ligase adapter)
- TMPRSS11E (transmembrane serine protease 11E)
- FAP (fibroblast activation protein alpha)
- STAP2 (signal transducing adaptor family member 2)
- CDH3 (cadherin 3)
- OR5L2 (olfactory receptor family 5 subfamily L member 2)
- TMEM40 (transmembrane protein 40)
- TMEM14A (transmembrane protein 14A)
- WASF1 (WASP family member 1)
- NRARP (NOTCH regulated ankyrin repeat protein)
- SUMO2 (small ubiquitin like modifier 2)
- GINS3 (GINS complex subunit 3)
- CAGE1 (cancer antigen 1)
- OR5L1 (olfactory receptor family 5 subfamily L member 1)
- FSIP2 (fibrous sheath interacting protein 2)
- UNC45A (unc-45 myosin chaperone A)
- SOX21 (SRY-box transcription factor 21)
- SPTSSB (serine palmitoyltransferase small subunit B)
- ZYG11A (zyg-11 family member A, cell cycle regulator)
- COX6B2 (cytochrome c oxidase subunit 6B2)

Study: PMC4498179
